Gene list: Gamma Carboxylation, Hypusine Formation And Arylsulfatase Activation R-HSA-163841
Species: Homo sapiens
Database: Enrichr library Reactome 2022
Set type: genes taking part in a curated pathway
Resource: https://reactome.org/download-data

Genes (42):
- ARSA (arylsulfatase A)
- ARSB (arylsulfatase B)
- ARSD (arylsulfatase D)
- ARSF (arylsulfatase F)
- ARSG (arylsulfatase G)
- ARSH (arylsulfatase family member H)
- ARSI (arylsulfatase family member I)
- ARSJ (arylsulfatase family member J)
- ARSK (arylsulfatase family member K)
- ARSL (arylsulfatase L)
- BGLAP (bone gamma-carboxyglutamate protein)
- DHPS (deoxyhypusine synthase)
- DNAJC24 (DnaJ heat shock protein family (Hsp40) member C24)
- DOHH (deoxyhypusine hydroxylase)
- DPH1 (diphthamide biosynthesis 1)
- DPH2 (diphthamide biosynthesis 2)
- DPH3 (diphthamide biosynthesis 3)
- DPH5 (diphthamide biosynthesis 5)
- DPH6 (diphthamine biosynthesis 6)
- DPH7 (diphthamide biosynthesis 7)
- EEF2 (eukaryotic translation elongation factor 2)
- EIF5A2 (eukaryotic translation initiation factor 5A2)
- EIF5AL1 (eukaryotic translation initiation factor 5A like 1)
- F7 (coagulation factor VII)
- F8 (coagulation factor VIII)
- F9 (coagulation factor IX)
- FAM110A (family with sequence similarity 110 member A)
- FN3K (fructosamine 3 kinase)
- FN3KRP (fructosamine 3 kinase related protein)
- FURIN (furin, paired basic amino acid cleaving enzyme)
- GAS6 (growth arrest specific 6)
- GGCX (gamma-glutamyl carboxylase)
- ICMT (isoprenylcysteine carboxyl methyltransferase)
- PROC (protein C, inactivator of coagulation factors Va and VIIIa)
- PROS1 (protein S)
- PROZ (protein Z, vitamin K dependent plasma glycoprotein)
- STS (steroid sulfatase)
- SUMF1 (sulfatase modifying factor 1)
- SUMF2 (sulfatase modifying factor 2)
- TPST1 (tyrosylprotein sulfotransferase 1)
- TPST2 (tyrosylprotein sulfotransferase 2)
- TTF2 (transcription termination factor 2)
